Organism: Macaca mulatta
Source: Gene Ontology annotations
Aspect: molecular function
Evidence codes: IBA biological aspect of ancestor; IEA electronic annotation

Genes annotated directly (1):
- ACLY: enables, IEA; IBA

GO term: ATP citrate synthase activity
Catalysis of the reaction: acetyl-CoA + ADP + H+ + oxaloacetate + phosphate = ATP + citrate + CoA.
Identifier: GO:0003878
Synonyms: ATP-citrate (pro-S)-lyase activity
Parent terms: is a acyltransferase activity, acyl groups converted into alkyl on transfer
